Organism: Bos taurus
Source: Gene Ontology annotations
Aspect: molecular function
Evidence codes: IBA biological aspect of ancestor; IEA electronic annotation

Genes annotated directly (2):
- PTPN11: enables, IBA
- LOC526769: enables, IBA

Genes annotated directly: enables, IEA (5):
- ACP1 (acid phosphatase 1)
- LOC101903026 (low molecular weight phosphotyrosine protein phosphatase-like)
- PTPN12
- PTPN18
- PTPN22

GO term: non-membrane spanning protein tyrosine phosphatase activity
Catalysis of the reaction: non-membrane spanning protein tyrosine phosphate + H2O = non-membrane spanning protein tyrosine + phosphate.
Identifier: GO:0004726
Parent terms: is a protein tyrosine phosphatase activity
